Organism: Mus musculus
Source: Gene Ontology annotations
Aspect: biological process
Evidence codes: ISO sequence orthology

Genes annotated directly (2):
- Chtop (chromatin target of PRMT1): involved in, ISO
- Ssbp1 (single-stranded DNA binding protein 1): involved in, ISO

GO term: positive regulation of helicase activity
Any process that activates or increases the activity of a helicase.
Identifier: GO:0051096
Synonyms: up regulation of helicase activity; up-regulation of helicase activity; upregulation of helicase activity
Parent terms: is a positive regulation of ATP-dependent activity; is a positive regulation of catalytic activity
